# negative regulation of endocytic recycling

Organism: Rattus norvegicus
Source: Gene Ontology annotations
Aspect: biological process
Evidence codes: IBA biological aspect of ancestor; IEA electronic annotation; ISO sequence orthology

Any process that stops, prevents or reduces the frequency, rate or extent of endocytic recycling.

Genes annotated directly (2):
- Arhgap1 (Rho GTPase activating protein 1): involved in, IBA; IEA; ISO
- Mtmr4 (myotubularin related protein 4): involved in, ISO

Further genes annotated to more specific terms (1):
Aldh7a1

Identifier: GO:2001136
Parent terms: is a negative regulation of intracellular transport; is a regulation of endocytic recycling
Regulates: negatively regulates endocytic recycling
Child terms with annotated genes: negative regulation of endosome to plasma membrane protein transport (1)
